# MYCN (MYCN proto-oncogene, bHLH transcription factor)

Organism: Homo sapiens
Source: ChEA3 tissue library, adipose
Content: genes co-expressed with the factor in samples of this tissue

Co-expressed genes (300):
RBBP4P2, CYP4F2, NKX2-2, SLC12A5, PTMAP5, PCBP2P1, SEPTIN7P6, UBE2L4, RPS4XP16, AL365273.1, AC018735.1, TSSK1B, PAIP2, OAZ2, KRT18P4, ENHO, FRMPD3, CTC-250P20.2, TUBA3D, AL078584.1, RP11-275F13.3, MYB, CHTOP, UGT1A6, KHDRBS2,
R3HDM2P2, RP11-1036E20.7, TAC4, AC097523.3, SCN3A, NCOR1P1, PTENP1, PTMAP2, KRT8P46, ESRRAP2, SMCO4, RNF126P1, GAD1, LYPD8, OVOL1, KRT8P33, FIGNL2, KRT6C, HNRNPA1L3, TUBA4A, NPNT, RBFOX1, ABCB1, KCNN2, TUBA1A,
CYP4F23P, FOXD3, ABHD16A, MC1R, PFN1P10, HLA-K, BMS1P12, RAB28P5, PCBP2, KCNJ10, PPP1R9B, RP3-370M22.8, RP5-1099D15.1, PPIEL, NOS2, DMBT1, NKD1, TRPV5, AC243587.1, HMGN2P5, SLC6A19, ATRNL1, PSPC1P1, YTHDF3, EPN3,
HNRNPCP7, RAB3A, CLCA4, MYOT, VPS11, PPP1R2, TIAM2, HNRNPA1L2, CTD-2666L21.1, NAA60, TUBBP5, KCNJ4, MT3, E2F4, CTTNBP2NL, RP11-213G2.1, NUP210P3, FSTL5, RBM8B, RPS9P1, FAM238A, ZCCHC12, RP11-248C1.3, PDXDC2P, CA7,
LRP4, CHRM1, GCSHP3, RP11-1223D19.2, BRINP3, PCBP1, FAM187B2P, ANKRD62P1, CTD-2104P17.1, PARP4P3, SLC6A17, RP11-506K19.1, LGALS9DP, RP11-586K12.13, CLVS2, ZNF705A, SI, DEFB109D, MS4A15, AC144568.4, RP11-303G3.6, UGT2B17, HCG22, AP005242.1, RP11-322E11.6,
C3orf85, RP11-84A14.6, CPLX3, MRPL35P3, SLC39A12, RP11-392E22.5, GRM5, CTD-2285G11.1, ALPI, CEACAM20, SIGLEC22P, RFPL1, NDP, CYP4F25P, GLUD1P6, CTB-167G5.6, ADAMTS17, RP11-403I13.9, SMIM10L2A, PPP1R2P1, RP11-343C2.7, DPPA2P4, AC016582.2, FAM3D, CLIC4P1,
CFAP47, RP11-672F9.1, IFITM4P, FAM25A, RP11-403P17.5, RP5-937E21.8, NUS1P2, SPINK7, ACSM4, HSFY2, DEFB109B, KRTAP5-2, HMGN2P27, ERLEC1P1, RP11-763B22.3, GOLGA8DP, CALML3, RP11-404P21.9, PTMAP4, MGAM2, MBL3P, XX-FW81066F1.2, RP3-465N24.5, CYP4A26P, RP11-119J18.1,
CTC-295J13.3, LRRC7, RP11-123K3.4, RP11-508N22.9, RP11-402G3.5, CTD-2207L17.1, PFN1P3, APOA4, SLC25A24P1, RP11-15B24.3, UBE2L2, ZNF705EP, PTP4A1P6, RP11-403I13.4, TRIM26BP, ENPP7P3, AF001550.9, RPL7P42, ANTXRLP1, RP11-193F5.4, LY6D, RP11-433C9.3, PGBD4P3, OR8T1P, RP11-741G21.1,
KCNK4, EVX1, GLUD1P2, SERTM2, RP1-37E16.12, UPK1A, OR6F1, AC007272.3, RP11-402G3.3, CYP4A27P, RP13-210D15.9, RP11-848G14.2, OR3A3, SULT1A3, LILRA4, CATSPERZ, MT1X, RP11-157L3.6, ACSM5P1, RP11-382B18.5, RP11-756A22.7, RP11-496I2.5, PPP1R2P6, SLC17A6, RAB40AL,
RP11-553K23.2, CTD-2313N18.7, OR52H2P, RNASE7, RP13-33H18.1, TRGV1, RP11-643G16.4, MT1DP, RP4-533D7.3, DUXAP8, SCAMP1, TUBAP2, GPR79P, TRIM31, RP11-77K12.5, PFN1P4, C3orf86P, CEP164P1, BMS1P4, PPP1R2P2, TMEM265, LAMP5, ARSLP1, DEFB109A, RP11-551L14.8,
LCT, CTXN2, XXBAC-BPG181B23.6, ZNF608, CCDC175, MRPL42P4, RP11-474N8.9, GRIFIN, RP11-64D22.5, RP11-157F24.1, RPL23AP51, STRIP1, RP11-369J21.13, NBPF5P, ENPP7P1, RBM4B, CDH9, RP11-454P7.3, RP11-340E6.1, CKS1BP7, AC004381.8, RP11-6B6.3, LA16C-60H5.7, ANOS2P, RP13-210D15.4,
BP-2171C21.2, HNRNPA1P7, AC073464.7, ACMSD, RP11-330M2.4, RP11-605P22.1, DASS-23B5.1, RP11-613H2.1, ANKFN1, TMEM238L, SPDYE18, AGAP13P, PDE4DIPP4, DEFA6, OR2A4, ENPP7P4, RP4-614O4.11, CCDC196, RP11-23J9.6, PGAM2, AGAP10P, CR848007.2, PRSS51, AC005779.2, ANKRD18CP
